Organism: Xenopus laevis
Source: Alliance of Genome Resources disease annotations
Evidence codes: IEA electronic annotation

Associated genes (2):
- unc45b.L (unc-45 myosin chaperone B L homeolog): implicated via orthology, IEA based on UNC45B (Hsa)
- unc45b.S (unc-45 myosin chaperone B S homeolog): implicated via orthology, IEA based on UNC45B (Hsa)

Disease: cataract 43
A cataract that has material basis in heterozygous mutation in the UNC45B gene on chromosome 17q12.
Identifier: DOID:0110259
Synonyms: CTRCT43
Parent terms: is a autosomal dominant disease; is a cataract
